Neurod1
Rattus norvegicus, miEAA, miRTarBase mature

microRNAs (6):
rno-miR-124-3p rno-miR-190a-5p rno-miR-30a-5p rno-miR-30c-5p rno-miR-338-3p rno-miR-383-5p
